Organism: Mus musculus
Source: DoRothEA, low-confidence levels D and E
Confidence scale: A (highest, curated) to E (lowest, predicted from motifs or co-expression)

Confidence E, positive mode of regulation (765):
1700088E04Rik 2200002D01Rik 2900026A02Rik AA986860 Aacs Aars1 Ablim1 Abo Abr Accs Acer1 Acot11 Acox3 Acp3 Acsl5 Adad2 Adam11 Adamtsl2 Adcyap1r1 Adgrg1 Adgrl1 Adh1 Adra1b Afdn Ahcyl2
Ahdc1 Ahnak2 AI661453 Ak6 Akr1b10 Akr1b7 Akr1b8 Aldh3a1 Alkal2 Als2cl Ammecr1 Ampd2 Angptl7 Ankrd10 Anxa4 Anxa8 Aoc1 Aoc1l1 Aoc1l2 Aoc1l3 Ap1m2 Ap2s1 Apex2 Apom Appl1
Aqp12 Aqp3 Aqp5 Arf3 Arhgap21 Arhgap23 Arhgap24 Arhgef4 Arid2 Armc6 Armh1 Arpc4 Arsk As3mt Asap3 Atad5 Atg10 Atp2a3 Atp5me Atxn2 Axl B3galt4 Baiap2 Barx2 Bbox1
BC034090 Bcl11a Bcl11b Bcl7b Bdh1 Bgn Bhlhb9 Bicdl1 Blcap Bmp2 Btg3 C2cd2l Ca12 Cacna1d Cacna1e Cacnb4 Cacng5 Cacng8 Calml3 Camkk2 Capg Capn1 Capn5 Card10 Carmil1
Casp8ap2 Cbx2 Cbx7 Cc2d1a Ccdc51 Ccdc57 Ccl28 Ccn2 Ccnd1 Cd38 Cd47 Cd9 Cdc34 Cdc34b Cdc42bpa Cdc42bpg Cdc50b Cdh1 Cdh11 Cdk5r2 Cdkn2b Cdnf Cds1 Celf2 Cep112
Ces2a Ces2b Ces2c Ces2e Ces2f Ces2g Ces3a Ces3b Cgn Cgnl1 Chaf1a Chchd2 Chp2 Ckmt1 Clcn7 Cldn1 Cldn10 Clic3 Cltb Clu Cmtm4 Cndp2 Cnot6 Col18a1 Col4a1
Col4a2 Col5a2 Commd5 Coq5 Coro2a Cox6c Cplx1 Cpsf1 Cracdl Crot Csrp2 Cux1 Cxadr Cxxc4 Cyb561 Cyp2c55 Cyp2d10 Cyp2d11 Cyp2d12 Cyp2d22 Cyp2d26 Cyp2d34 Cyp2d40 Cyp2d9 Cyp2j13
Cyp2j9 Cyp2s1 Cyp4a10 Cyp4a30b Cyp4a31 Cyp4a32 Cyp4b1 Cyp4f18 Cyp4x1 Cys1 Dag1 Dagla Dbi Dbndd2 Ddr1 Ddx25 Dennd2d Dhcr24 Dhx33 Dhx37 Dkk3 Dlg3 Dlgap5 Dnah6 Dnhd1
Dnmt1 Dnttip2 Dok4 Dolpp1 Dop1b Dpf3 Dpyd Dpysl4 Dqx1 Drd4 Dsc3 Dse Dsp Dtx1 Dusp13 Dusp16 Dusp8 E2f2 Ecel1 Edem1 Eef2 Efna5 Efnb1 Efnb2 Egfl7
Elovl6 Emilin3 Epb41l3 Epdr1 Epha2 Ephb6 Epn3 Eps8l2 Erbb2 Erbb3 Ercc2 Etaa1 Ethe1 Exoc3 Ezr F11r F8 Fam110c Fam174c Fam20b Fam217b Fam229b Fam234b Fam3d Fancm
Fat1 Fat2 Fbxo27 Fermt1 Ffar4 Fgd6 Fgf14 Fgfr3 Fhip1a Fmn1 Frmd4b Frmpd1 Fscn1 Fut4 Fxyd7 Fyttd1 Fzd1 Gab3 Gabrb3 Galnt16 Galnt9 Gcgr Gcsh Gdap1l1 Ggnbp2
Ggt6 Gipc1 Gipc2 Gja3 Gkap1 Glb1 Glce Gldn Gli1 Glis3 Glrx5 Gmds Gmppb Gnas Gnb1 Gng5 Gpat2 Gpat4 Gpatch11 Gpr26 Gprc5c Gprin2 Gpx2 Grb10 Grik5
Grin3b Grina Gss Gsx1 Gtf2f1 Hars2 Haus7 Hdac10 Hdac11 Hddc3 Hdlbp Heatr5b Hebp1 Hey2 Hmg20a Hmgb3 Hook1 Hr Hspa14 Hspb8 Hspd1 Htr5a Hydin Ift52 Ift57
Igfbp6 Igsf3 Il18 Il22ra1 Impdh1 Inpp4a Insm1 Ipo8 Irf6 Itga9 Jmjd7 Jph2 Kbtbd2 Kcna5 Kcnc1 Kcnip3 Kcnk5 Kctd1 Kctd14 Kdm5b Kdm6b Kdm8 Kdsr Khdrbs3 Kif3b
Klf4 Klf5 Klhdc7a Klrg2 Kmt5a Kri1 Krt19 Laptm5 Larp6 Larp7 Lasp1 Lgals3bp Lgi4 Lgr4 Lgr6 Lhpp Limk2 Llgl2 Lnp1 Lpar5 Lrig1 Lrrc49 Lrrk1 Lrrn2 Lsr
Lypd5 Lypd6 Lyset Lysmd3 Lyst Mal2 Mansc1 Map1s Mapk13 Mapk15 Mapkapk3 Mark2 Marveld2 Mbnl3 Mdfi Met Mgst2 Mical1 Mical3 Mid1 Mier3 Mill1 Mill2 Mipol1 Mob4
Mogs Mospd3 Mov10l1 Mpg Mrap2 Mrpl49 Mrps30 Msl1 Mst1r Mtdh Mtg2 Mtss1 Muc1 Mul1 Mvd Mvk Myc Myh14 Myh7 Myo10 Myo1d Myo5b Myo5c Myom3 Mzf1
Mzt2 Nacc1 Nat9 Nbl1 Ncoa5 Ndufa5 Nectin1 Nelfb Neo1 Nfasc Ngef Nherf1 Nhsl3 Niban2 Niban3 Nkx6-1 Nme2 Nmu Npnt Nqo1 Nr1d2 Nsd3 Ntn4 Nxph1 Oca2
Ogn Olfm2 Omd Osbp2 Osr1 P2rx3 P2ry2 P3h2 Padi2 Pak4 Palld Pax2 Pax6 Pcdh7 Pcnx1 Pde1c Pdzk1ip1 Peak1 Perp Pex5l Pfn3 Pgap4 Phc2 Phf20 Phgdh
Phlda3 Phldb2 Phlpp1 Piezo2 Pigp Pitpnm3 Piwil4 Pkp3 Pla2g4b Pld1 Pld6 Plec Plekha6 Plekha7 Pllp Plpp2 Plppr3 Pnma5 Podn Pof1b Pparg Ppm1h Ppp1ca Ppp1r13l Ppp1r2
Ppp1r35 Ppp2r3a Prag1 Prickle2 Prkaca Prkar1b Prkcz Prkrip1 Proser2 Prpf3 Prpsap2 Prr15 Prr15l Prrg2 Prxl2b Psmg3 Ptgis Ptov1 Ptpn13 Ptpn14 Ptpn3 Ptprf Pts Purg Pycard
Qsox1 Rab25 Rab27b Rab8a Rad17 Raet1d Raet1e Rap2b Rapgefl1 Rasal1 Rbl1 Rbm47 Rbp4 Rcc1 Rce1 Reck Retsat Rflna Rftn1 Rgma Rhob Rhoc Ric3 Rilp Ripk2
Rnf14 Rnf145 Rnf17 Rnf213 Rnf39 Rnf43 Rnh1 Rnpep Rps14 Rtn4rl1 Rubcn S100a16 S1pr1 Sack1e Sack1h Samd12 Samd4b Sap130 Sbf1 Sbno2 Scamp2 Scara3 Scin Scn8a Scnn1a
Scnn1b Sco1 Sdhb Sdk2 Sema3f Sema4b Septin2 Septin9 Sesn3 Sfrp1 Sgpl1 Sgpp2 Sh2d4a Sh3bgrl2 Sh3bp1 Sh3bp4 Sh3rf2 Shmt1 Skic3 Slc16a6 Slc20a2 Slc24a3 Slc25a10 Slc25a23 Slc25a28
Slc2a1 Slc35c1 Slc38a12 Slc39a11 Slc44a2 Slc52a3 Slc5a1 Slc6a12 Slc6a9 Slit2 Slitrk5 Slpi Smad6 Smagp Smcr8 Smim19 Smpd2 Smpd3 Snap91 Snapc1 Snapc1l Snurf Snx27 Snx7 Sohlh2
Sorbs2 Sostdc1 Sox9 Spata33 Spats2 Spint1 Sprn Spryd7 Sptlc2 Sqstm1 Srd5a3 Srl Sstr1 St14 St6galnac1 Stac Steap3 Stk32c Stmn1 Ston2 Stx16 Stxbp6 Sugp2 Sulf1 Sumo1
Susd4 Susd5 Syce1 Synpo Taf9 Tbc1d10a Tcfl5 Tdrp Tead4 Tet3 Tex261 Tfap2c Tff3 Tgfa Tgm1 Them5 Them6 Thsd4 Timp2 Tjp2 Tjp3 Tle4 Tm6sf1 Tmc4 Tmed3
Tmeff1 Tmem171 Tmem19 Tmem254 Tmem38b Tmem51 Tmem53 Tmem63c Tmem64 Tmem65 Tmem9 Tmprss3 Tmx4 Tnfaip8l3 Tnfrsf19 Tnfsf13 Tollip Top3a Tpst2 Trim16 Trim29 Trim36 Trmt1 Trnp1 Trp53bp1
Tsku Tspan1 Tspan14 Tspo Ttl Ttll12 Ttll3 Tubb6 Tube1 Ube2k Ubtf Ubxn10 Ulbp1 Unc5b Ung Upk3b Usf3 Usp43 Usp51 Utp15 Uvssa Vamp8 Vax2 Vdac1 Vdr
Vezt Vipr1 Vps13c Vps25 Vps4a Vsnl1 Vstm2b Washc2 Wdr72 Wfdc2 Wnk2 Wnt10a Wnt4 Wnt5b Wrn Wsb2 Wwc1 Xpo6 Xrn2 Xylt2 Ybx3 Yeats2 Yipf4 Ypel5 Yrdc
Zbtb7a Zdhhc12 Zdhhc3 Zdhhc5 Zeb1 Zfp316 Zfp318 Zfp457 Zfp516 Zfp595 Zfp667 Zfp697 Zfp738 Zfp953 Zmym2

Transcription factor: Zbtb7c (zinc finger and BTB domain containing 7C)
